GO term: dinucleotide repeat insertion binding
Species: Mus musculus
Database: Gene Ontology annotations
Description: Binding to a double-stranded DNA region containing a dinucleotide repeat insertion or a deletion resulting in unpaired dinucleotide repeats.
Identifier: GO:0032181
Parent terms: is a dinucleotide insertion or deletion binding
Aspect: molecular function
Evidence codes: IEA electronic annotation; ISO sequence orthology

Genes annotated directly (2):
- Msh2 (mutS homolog 2): contributes to, IEA; ISO
- Msh3 (mutS homolog 3): contributes to, ISO
